Prostatic Diseases (part 2 of 2)
Homo sapiens, Harmonizome dataset CTD Gene-Disease Associations

Link: http://ctdbase.org/detail.go?type=disease&acc=MESH:D011469
Set type: disease
Association: gene-disease associations by manual literature curation
Measurement: association by literature curation

Genes, continued:
ST14, MLLT11, SMPDL3A, CDC42BPA, JUND, ERCC6, ZAP70, CASP2, GJA4, SLK, YBX3, ITGB8, SNCG, S100A13, POLD4, AVPI1, RUNX1T1, TRAF3, DYRK2, ZWILCH, ANKRD10, HIBADH, SMOC2, CRYM, RAB4A,
COX7B, S1PR3, MYOF, PNPLA8, LRP5, MYCBP2, CPD, TRAF5, MACF1, CAMP, AACS, TARS1, PTPRE, BZW1, PPARG, CEBPD, TGFBR2, ACTN4, VSNL1, HNRNPR, UBQLN1, CD82, TARDBP, CSTF3, VAMP8,
PIGR, MEX3B, NUP58, LPIN2, AP1S1, NECTIN3, CARHSP1, COX6C, RPS20, HHIP, ASCL1, FGF8, FLOT1, MYL1, FNDC3B, S100A1, ARF4, PAK2, PSME4, C2, THBS4, RAB30, ARG1, BNIP3, HMGCL,
PRKCE, STRA6, EEF1D, RARRES2, UBE2H, ATXN3, GSPT1, SLC12A4, TMED2, WDHD1, REEP6, ARID5B, PPRC1, TPMT, NUDT1, H1-10, RNPEP, ARHGAP18, LAMA2, BST2, PHIP, MAOB, SLX1B, SPRR2E, UPK3B,
FBXL19, PRM3, FBLL1, RPP14, SKIC2, LMLN, OLFM2, TNFRSF11B, SSR1, SPTLC2, GAA, SQOR, ALDH4A1, SSR3, ACBD3, MET, SLC7A8, FTCD, CACNA1D, SLC15A2, SLC25A3, SLC26A2, GPX2, PSPH, SUCLG2,
ANXA2, EPHX2, CASP7, CYBA, ID3, PSMD4, KRT15, RDH11, CA2, PRKAB1, SPRY4, RIDA, PTPRG, ELOVL3, PLAA, GNG11, RRAS, F11R, JPT1, ETV4, C1R, NUDT7, PPM1B, PPM1A, RRS1,
RAC1, CHUK, ANXA5, BCL2, NID2, CDH17, SCD, TSKU, SCGB1A1, PDCD5, EI24, TCF3, PLP2, NISCH, CDH5, IRF6, ADCY5, SKIL, RIF1, RNASEH2A, MAP4, CST6, GRINA, NOG, CRELD2,
TOMM20, BCR, HES6, SRSF3, SEPHS2, ELOVL2, FABP1, TLR2, BCL2L11, CREG1, ATP5IF1, PRDX1, MAP2K2, HCK, FBXO30, ABHD2, SCPEP1, RBM39, MEOX2, NFATC3, PPP2R2B, NBL1, PFN2, MRPS6, AFF4,
BBOX1, ADAM8, ADAM9, SLC13A2, MMUT, FXYD5, NABP1, PLPP1, ABCF1, NME4, PPP3R1, LTBP1, IDO1, SEMA3C, NCAPD2, AHR, NLGN2, QSOX2, CFLAR, NXNL2, SPRR2G, DNLZ, ALG1, CMC1, CERCAM,
SETD3, ITGA7, CDC34, HDAC4, APOA5, RHEB, CRYGN, TCP11, FBLN2, CDKN2D, HSDL2, RPS7, HFE, RRM2, CLIC1, CAVIN3, FZD1, TRAF4, CACYBP, SGO1, TNS3, FNBP1, ABCC9, TRAP1, RANBP1,
TXNIP, SRXN1, ETFA, CCNB2, NR2F6, PON3, GDF10, CXCR1, HDAC5, ESRRG, CD4, NR0B1, UNC5B, SERPINB9, SERPINA6, RASGRP1, GARS1, RPL7, BIN1, RHOU, ENG, BMP1, CRK, EIF4G2, SFXN1,
COL8A1, FDX1, MTHFD1, CAPRIN1, HIVEP1, RPS2, CADM1, PLD2, MXI1, GNA13, CAMK2N1, NRXN1, MDM4, DDIT4L, CLDN7, HSPB6, SERBP1, BHLHE41, PECR, PPIB, COL6A2, DSC2, MPG, EPS8, ITPR3,
DUSP8, EDNRB, COL1A1, CCL8, FCER1G, PCSK6, NAT8, IFI27, TSHR, TPP1, NNT, RBBP6, PTMS, PRKAR2B, RIPK1, OGA, ACADS, GPT2, CRIP1, ERBB4, NFIC, DUSP15, MAOA, PLBD2, VDR,
RANBP3L, RB1, ZNF212, KY, PDX1, SLC5A3, ETFB, HOTAIR, CACNG8, ELL2, NAB2, ACR, SMPD1, ABI3, IFI30, NFKBIE, BASP1, CRISPLD2, PLA1A, KCNS2, YDJC, SUGP1, PITRM1, CHPT1, PSTK,
EIF1, LASP1, LAPTM5, MBNL2, SYCP2, CACNA1G, RTF1, NEDD4, COMMD9, CFAP97, QTGAL, ZCRB1, GM2A, HAO2, CNR1, TTC3, ACTN1, KCNJ2, NR1H2, IDE, AGR2, FGF10, PGM1, FLNB, DBN1,
DLAT, CCNL1, ATP5MC1, MYH9, GPC1, DMBT1, KAT2B, ETV5, SNCA, GSTM1, PCK1, KCNJ8, MRAS, H19, CHAF1B, MDH2, CS, RBPMS, SRGN, PLN, MSN, TNF, CTNNA1, GRPEL1, RETSAT,
GDA, PALLD, METAP2, PCNA, BOK, RGS3, ENDOG, GPAT3, HNRNPH1, PRDX5, ESD, CHORDC1, TRIB3, ATP5ME, IGFBP1, FAM3D, HECW1, GCLC, CCDC112, SPRR2B, MAPT, PPP1R10, SLC26A7, RPL13, TCF20,
FHOD1, PSMD12, MORN4, FAM193B, HMGCS1, LCP1, CD8A, MAPK8IP2, PYGM, PRDX4, TRAF6, SP1, CEP55, CNN1, MOSPD3, PTPRD, CYB561A3, NT5C3A, PTN, RBMS2, F8, GALNTL6, TSPAN11, EXOSC10, AUP1,
ATP6V1E2, POLR3F, BDH1, GBA3, SERPIND1, TULP1, EIF3G, EMC2, NT5M, ACTR8, LAMC1, SORL1, CLEC4A, TLL2, PADI3, SPON2, SERPINB5, SPDL1, LOXL2, CCT2, PDK2, PHYH, MED1, RAMP1, EIF4A1,
IRF9, STAT3, CAV1, PSMB2, USP18, TF, SSTR2, CSRP3, IVNS1ABP, TPD52L1, ROCK2, PMAIP1, AS3MT, AHSG, SMC4, ZFP36L2, UMPS, CD14, CAMK4, CDCA5, OXTR, EIF2AK2, IL1A, CD44, DDIT4,
PHEX, OLFML3, SLC37A4, GREB1, SMC2, AIF1, TIMP2, JUP, KIF15, ASPH, IER5, IFITM1, CSRP2, SRSF2, ESPL1, GINS2, MTF1, TMEM245, ZNHIT1, AKT1, YAF2, ZNF462, ESRRA, ZDHHC12, STARD3,
FKBP11, NCKIPSD, ZC3HC1, KMT5C, GAD2, CRYGS, PCGF6, ZDHHC9, CCN5, H1-0, WDR37, POLD1, NTPCR, FLAD1, KLHL11, CHCHD5, KIFC1, ZNF219, PTGIS, UNC119B, AP4M1, ALOX12P2, LGI3, TRIM41, TNFAIP2,
RSPO2, DDX41, ANKRD24, ENPP6, RNF10, WRAP73, MAK16, FBXW11, TAS1R1, UNC5CL, PLEKHA3, PODXL, LAMB3, CD59, NCAPH, ELF3, TCF19, RBM3, AIFM1, COL1A2, CYP7A1, PSMA1, PSMC4, FOXP1, TOB1,
SFRP1, LAMP2, NR2F1, MYO1B, COQ8A, ASF1B, EEF2K, TMPRSS2, SERPINA3, PDZK1, FBLN1, SLC16A3, CASP1, IRAK1, GABBR1, DCLK1, SPAG5, LUM, ISG20, SRM, TMEM97, ACOT13, ZNF346, GNPTG, CA11,
P4HA3, PRDM4, POLB, RNF41, IGF2R, RAB33A, PPCDC, CACNG3, APIP, GRIA2, RNF151, LRP1B, ADORA2B, ETAA1, NUP188, PLD6, EPHA2, TRAPPC5, CALB1, SARM1, TMEM203, SFSWAP, GCOM1, POM121, NOP2,
POLDIP3, NUP43, GEMIN7, SCNM1, SNAI2, FAM110A, SHH, NFKBIL1, FSD1, TCP1, OSBPL9, MRPL51, CSRP1, LYRM2, AKAP9, ZSWIM4, CYP3A4, SETDB1, LEPROTL1, MON1A, EIF1B, NUF2, SRSF1, PSMA2, BAG1,
DHRS4, UBE2I, SLC6A9, CSK, PAM, HPX, SULF2, RPS6KA3, TRPC6, TYMS, PPARA, SAA1, PLTP, MTTP, PPARGC1B, MLH1, LPAR1, CYP26B1, CDT1, IL4R, CIDEA, FMO5, CCL2, ACADVL, INSIG2,
AVPR1A, ADAM17, GEM, PSAP, LCK, CSNK2A1, SERPINF1, SFTPB, TALDO1, GNAI1, HIGD2A, SNX33, MT2A, HOXB3, PAX4, CBLN4, TAFAZZIN, FBXO34, INPP5J, LOXL3, GIMAP1, PPP1R11, TNKS, GMEB2, TEK,
STIMATE, TTYH1, ABHD8, SNX12, STK36, AURKAIP1, XKR8, ASPHD1, TMEM178A, DYNLRB2, PLEKHA8, TMOD3, MTX2, CRNKL1, UBALD2, TRPC4AP, HTATIP2, MGRN1, TULP2, ZFC3H1, GORASP1, MRPL28, ZFAND1, RAPSN, MED18,
ADH1A, KSR1, GFOD2, SRFBP1, PUS7L, GGT7, RC3H1, EIF4A3, BTRC, TYW3, SCAMP4, SRPK3, FAM149B1, BRIX1, LRRC27, EDC3, SCD5, VBP1, RNF185, HTRA1, CFH, GSTZ1, COL5A1, SLC8A1, PLK3,
MTOR, NOS3, DBH, CHRNB4, SYNCRIP, PNP, NAP1L1, SLC25A20, CD47, NFAT5, TRIP13, LDLR, RELN, BCL3, MGST2, KIF1B, NUCLEOLIN, CXCL14, SERPINA7, IFNGR1, HBP1, NCAM1, BMP6, SLC1A4, SHC2,
CALCA, FOXE1, F2RL1, AK4, ERP29, TNFRSF1A, VSX2, PRKCA, GSTK1, SLC41A1, TXN2, APOD, MAFG, RNF216, SLPI, HNRNPA2B1, DPM3, SPATA2, NFATC2IP, PLEKHH3, IGF2BP1, MPPE1, MYBL2, LTB, SLC36A2,
SAMD5, TTC19, OCIAD1, RSPRY1, AURKC, TMX3, NOL10, HNRNPUL1, DNTTIP1, GOLGA1, RBM41, CINP, FAXDC2, CIP2A, MTX1, PSMG2, SCRN2, TMEM209, ZC3H14, MRPS24, DOHH, TSEN34, EIF3K, MSANTD3, MMEL1,
MED8, PTK7, TRUB2, STX5, MRPL55, ATPSCKMT, N4BP3, PYCR2, MYOT, THOC6, VPS72, AATF, RPL36AL, XRCC5, ADAMTSL5, COL26A1, FOXI1, CD96, CACNA1S, CACNG4, LYN, SORD, SREBF2, SCP2, ATP7A,
HK1, CDCA8, PLOD2, GPD2, RNASE4, GUCY1A1, RASD1, HMGA1, MCM10, ENO3, LIG1, MAP3K8, RRAD, NGF, MAT2A, UBD, YWHAE, MAT1A, CHRNA3, DGAT1, CYB5R3, CEACAM1, SYT10, HOXD8, ARHGEF25,
FKBP15, ANPEP, EGFLAM, ACTL6A, DNTT, TMEM186, KCNK15, EGLN3, CYB561D2, IDH2, IFIT3, ZBTB14, ECI1, AP3B1, CASKIN1, ASB6, DECR1, FUBP3, SPRYD4, IL9R, FHL1, PAMR1, RPRD1B, PPP1R3C, UPP1,
MLST8, TM4SF5, SCGB3A1, CISD2, NUBP2, GGA3, DIPK1B, COPS3, PHOSPHO2, SMNDC1, POFUT1, HIC2, MRPL22, TSFM, ZDHHC6, CELF4, THOC3, THOC5, COASY, XKR5, SMU1, DHX29, MRPS17, LYPD3, MINDY3,
NCAPH2, CPVL, MRPS15, TBC1D14, TARBP2, POLM, GALC, MRPL27, PSENEN, ARID3B, RASL10A, MRPL58, PUF60, BBS1, NAA35, SF3A3, GNPDA2, MRPL37, PDIK1L, KGD4, CNIH2, OTOF, BTBD9, DUT, LAMC2,
EGR3, EZH2, HADHA, CIRBP, ACAT1, EXO1, ACSL4, GAPDH, IL18, FEN1, C1QB, F7, YWHAZ, SULT1A1, SLC1A5, HS6ST1, CYP4B1, ZEB1, CANX, MEF2C, TBX3, CPXM2, RWDD4, EIF4EBP3, CSNK1G3,
TOMM40L, SPNS2, MOAP1, PIGS, BCL9L, ACAP3, ZMYND10, SLC7A6OS, STARD7, AHCYL2, CHMP1B, TAP1, DCTN3, CLPB, CDC14A, ZC3H15, WIPF3, PPP3CA, BOC, SLC31A1, CLPS, GNG10, CPSF3, IMP4, HABP4,
ODAD4, GPS2, VTI1A, TEKT1, HOXD9, MTHFD2, RFX7, POLDIP2, TRMT2A, MRPS23, RASL12, ZFYVE19, AHSP, STN1, HOXB7, RNF8, LARP1, ERLIN2, ASPSCR1, RPS6KA4, CTDP1, RPP30, ARPC1A, EXOG, RACGAP1,
CLDN4, POLR2B, TOMM34, ORC3, RFXANK, SNUPN, MYL10, RANGRF, NFKB1, STAT5A, NREP, NPPA, PROS1, RAD51AP1, SPTBN1, GLS, KLF2, FASLG, IGFBP6, ACOT1, ISG15, KPNA2, PRC1, SFPQ, RXRB,
GATA4, RETN, AARD, ANGPTL7, TOPORS, FBN1, WWP2, FGF19, MYCN, DDX28, EIF5, WHRN, SMTNL2, ATG2B, DTX1, VDAC3, TRAPPC6A, KLHDC8A, RHBDD3, SLC45A4, CNOT9, MSL1, BSN, TSPAN17, RFNG,
TRAPPC4, FZD10, XAB2, SAP30BP, RABGGTA, DAZL, POLR1F, RPE, MED4, GNRH2, RTN4R, PAX5, PCBP3, C1QL3, SLC35A1, MRPS31, PRPF38A, TRIM39, STMN4, PAXIP1, RGS4, TCTA, WDR43, MKRN2, ESYT3,
TMEM132A, MRPS27, VTCN1, GALNT12, PRKAR1B, CDC23, KIF11, XPO6, DDX54, DCHS1, CORO7, WASF1, SLC25A42, EBAG9, LSM2, SZRD1, RABEP2, GHRHR, ITPRIP, TP63, SESN1, PBK, F10, PTPN1, MSH6,
RRM1, KCNH2, TKT, CFL1, MYB, CTSS, NFKB2, PROC, TUBB, HSPB8, DGAT2, EFNA1, TNNT2, PYCARD, GPAM, PTGDS, PSEN1, CORIN, SDC4, DCAF12L1, MFSD2A, POU1F1, SCRN3, EIF4E3, TBP,
CLIC2, THUMPD1, MRPL14, SECISBP2L, DGKE, WWC3, IL11RA, ABCC6, WEE1, STIM2, WBP2, PHF7, FBP1, MAN1A2, DRC3, WDR75, UTP11, NEUROD2, HYDIN, DTX3L, SLC16A14, FGD5, ZRANB2, LIPC, PLEKHA4,
FASTKD5, SF3B2, DPH2, PLA2G12B, ARFRP1, RAB22A, SALL2, DHX16, UBE3C, TAF6, EXOSC7, VPS37A, DTNBP1, POFUT2, SSH2, STOML2, GTPBP6, EFTUD2, TGFBRAP1, HBS1L, ZDHHC5, ADCK5, CUTA, PLEKHG2, SIX3,
CLDN8, RAB11FIP2, COG8, PRR7, PPOX, GTF2E2, PXDC1, TAF10, WDR62, ADPRHL1, ALG3, LRRFIP2, MRPS33, TFAM, MDM2, PFKFB3, SMAD7, IL10, ABCG2, BNIP3L, PLCB1, UHRF1, PCK2, NAPSA, PLEKHH2,
NTF3, PLA2G2A, HK2, MMP7, SOX9, TOP1, TH, CCL25, PITX3, FXYD7, CYRIB, CEP85, FUT2, AFF3, EVA1B, SLC44A3, PCDH8, SEZ6, POMP, DLGAP1, WHR1, UNC93B1, TTYH2, TRDMT1, LYSMD3,
SCLT1, CYBRD1, NDUFS6, GAPVD1, MAPKAP1, CYYR1, TBC1D7, PUS10, MPDU1, PLA2G2D, SNRPD2, SNAPC5, CCDC25, LY75, MYL12B, ZFAND3, MDH1B, AVEN, DDX42, ELL, KHDRBS3, BAX, ST7L, ERGIC1, TMEM164,
KRR1, NPEPL1, WDR11, CRCP, CALY, ACSBG1, DCTN6, CALR3, ANKMY2, TWSG1, ALKBH7, APOC4, CST8, RAB40C, FCF1, CHMP2A, NUFIP1, TRIM21, DAZAP1, CHAD, NLRX1, CENPV, UBE2Q1, TTC8, GLRA3,
SLC30A9, NUDT6, SBNO2, NUP50, CTR9, MED28, PMPCA, SERGEF, PPP2R5B, ANXA10, CBLN2, ATAD2B, CNOT2, CNTFR, MPPED2, TEX9, RPF2, ZBTB22, DYNLRB1, ACYP2, TMPRSS3, ASPNAT, ADPRS, GSTA1, IGFBP4,
CD68, TPM3, ALDOC, POR, NR4A3, ATP7B, FOSL2, ABCB1, ABCG1, CDC25A, SLC20A1, AKAP17A, CD8B, ASMTL, ANKH, BRMS1L, PI16, ARVCF, RASA4, APC2, SIAH1, IL33R, PHOSPHO1, DNAH8, AFF1,
GDNF, SMAP1, SLC26A5, TIMM22, UCK1, CDK5RAP3, GRTP1, PRPF4, LYVE1, MED20, RPL36A, TMPRSS6, SERPINB6, WWC2, PUM2, TOMM7, PPP1R7, PLEKHM1, GMFG, SAV1, MUC5B, RAB1B, MRPL41, NETO1, DPF1,
SAMSN1, LRRC1, STAMBP, MAGEE1, ARL2BP, MKRN1, PLRG1, CLPP, GNPAT, PICK1, DDX4, PEX11B, PTPN9, EIF3E, DDX56, SNX13, CENPO, ACY3, ADH6, MRPS34, PARP16, NAA10, SNX3, VEPH1, SRP19,
ACVR1B, PIGK, CRLF3, COG6, LRRCC1, CMAS, RCC1L, COMMD1, NDUFB11, VGLL4, ZIC2, GPX5, ELAC2, ZNF367, PRPF6, SH2D3C, UBAP2L, CANT1, RPL38, PACS1, MYBPC2, FAP, SEMA3F, STAC3, STX16,
TMOD4, IL1R2, NR1D1, IRS2, LDHB, PTH, SIGMAR1, NFIL3, CLDN1, SNHG11, HP, IL6ST, KLF10, NMRAL1, APPL1, PER2, FGFR3, SNRPF, WDR31, MCM3, UNC50, NSD3, FITM2, IRF2BPL, HOXD10,
NTNG2, CDK10, TRDN, PKP1, CHST2, LHPP, SYNGR2, NEK7, ANKRD13C, PRXL2A, AGPAT1, P3H2, TNS4, EIF2B2, CENPP, DDX25, TMEM135, CNTLN, MRPS16, BRD1, XPOT, PPP4R1, DERL1, DERL3, NOL6,
TMEM147, SLC25A14, HMCN1, PAK4, SCN7A, XRN2, PYROXD2, HTATSF1, CHMP4B, DYNC1I1, IGBP1, CHCHD2, ARL2, HACL2, CASD1, C8G, RMDN2, SH3GLB2, RPP40, RHOT2, AMMECR1L, PHC1, TBPL1, DTWD1, TMEM150A,
ZMYND11, PPDPF, PAFAH1B2, AMDHD2, MMP12, PAIP2, POGLUT2, XPO5, POLR1C, TUB, HDHD2, HAUS7, SLC16A8, SS18, BICC1, RNH1, ADCYAP1R1, CLTA, RTCA, NDUFC1, ARMC10, NSMCE4A, DNAAF1, MGAT4B, RSF1,
SLC75A1, BUB1, TAF5, CDC42, BICDL1, NCF2, DEGS2, PEX5, RNASEH1, GZMK, S100B, PPM1J, POMGNT1, CYP2B6, MT-CO1, CD38, WDR83, LTF, PDCD4, NR3C2, JMJD7, SLC7A5, LUC7L3, ETFRF1, RWDD2B,
MRTO4, MED30, DLX4, RPL35, SERPINA12, FBXO11, PLD1, SH2D4A, TMEM67, SV2A, DHPS, NDUFA12, CNST, BSDC1, GNPNAT1, KCNMB1, SSTR5, TEC, GCLM, RBM19, NTM, ADPGK, JPT2, EMD, RFLNB,
CNPY2, MRPS26, NIPSNAP2, ACTR1A, RUFY2, TAF5L, LARP4B, FST, SLC44A2, HERPUD2, RET, PLEKHB2, BCL7A, GFUS, GGTA1P, MTCH1, ZNF652, TLNRD1, UBAC1, PCDH19, ATAD1, CERS6, CUEDC2, RREB1, GABPB2,
MGAT3, BCAS1, GPAT4, SCTR, CABIN1, YIF1A, HYCC1, NPY5R, BCL7C, GNL2, QTRT1, CDC16, RHBDL2, TSSC4, RABEP1, GSE1, IRAG1, CASP14, PPM1E, TMEM42, STX17, COMP, TREH, S100A16, LY6G5B,
QRSL1, RRP15, PLAGL2, CDH6, P3H3, SIN3B, FIBP, TAF12, SEL1L2, IQCF4P, CDK2, MMP9, TNFAIP6, MGLL, KCNT1, ACTN3, ABCG5, ACSS3, SERPINB2, VLDLR, ATP10A, GTF2A2, RDH16, PHB1, TRMT61A,
VCPIP1, TUBA1C, DYNC2LI1, PRRX2, TSPAN1, PABIR2, RPAIN, RAB5C, PUM1, TMEM86A, CIB1, ELMOD3, RAD52, RASSF7, PARD6B, SNX4, EPC2, FUCA2, PEX6, CIAPIN1, EID3, DESI2, CDC42BPB, MPHOSPH9, ZFYVE21,
UBE2R2, ITSN2, WDR47, DNAJC19, BRD7, TRIM26, KCTD3, EXOC2, DERL2, MDFIC, RCHY1, CASP3, DPAGT1, PPIL1, SMARCAL1, PRPF31, EIF2B1, PIGQ, MRPL2, SIN3A, SUMO2, HCN2, MRPL30, LTV1, UBE4B,
PHF19, CHST1, B4GALNT1, SEC14L4, ISLR, ADAM22, KLHL29, FGF6, SEC61B, TUBB1, TNC, BLZF1, SCAND1, RAB43, UNG, CCNG2, CYP27A1, CDC25B, KIRREL1, FCGR2A, DIABLO, NEFL, OPRK1, FCGBP, EAF1,
TMT1B, LRRC17, RNF125, ODF2, CBX2, RNF19A, SLC49A4, ARHGEF17, SLC39A5, FBXO2, PKDCC, U2AF1, MRPL33, SLC7A10, MOG, GTF2H2, SNED1, RND2, TMEM123, NQO1, PRR13, NUP107, SLC25A32, NSL1, CARD6,
GALNT11, S100A4, NRDC, NUDT9, EHHADH, OGFR, UNC5C, ILF2, DONSON, IGSF8, CDK20, UPF1, WDR5, RARS1, NOP53, STON2, TRIP6, TM9SF2, JPH3, ZC3H8, REEP1, DCAKD, GRWD1, LETM1, HNRNPH2,
SMARCB1, HOXB9, MS4A6A, SETD4, HACD2, ANKRD46, CAB39L, ABCA6, ABCA7, MRPL20, CACNB4, AP1M1, FAM3C, GLYAT, NXPH3, VANGL2, LIPH, MALL, SRPX2, FAM168A, TUBA3E, HEMK1, VASH1, TOM1, DNMBP,
DOK2, PANK2, HNF4A, FGB, PDE4B, OVAAL, CREM, GAD1, CLDN6, CCR2, NFKBIA, SLC1A2, TBX2, NAAA, RBMS3, TMED4, RENBP, ERCC1, ZFX, TSC22D3, VRK2, FRMD8, MEP1B, MFSD1, MDC1,
NDEL1, TC2N, WDR18, POMT1, DYNLT3, B9D1, CGN, NDUFAF4, TXNDC16, GOLIM4, MLF2, GTPBP1, MARCHF2, AIP, NARF, MNAT1, GINS4, SUGT1, ST7, CSHL1, PPP1R13B, MOK, COX7A2L, USP10, SYNPO2,
HEG1, PMM2, PRKG2, PTPA, PRKRA, PIAS3, RALB, RAB28, LANCL1, MAP3K3, FAM110C, CREB1, DR1, GBA1, CACNB2, RPL34, UBE2M, NDUFA9, TRAM2, NRAP, TNNT3, SUZ12, BTK, SCG3, MSRB2,
STK24, GPSM1, MLX, PNLIPRP1, ATRN, CDC6, ABCC1, CELA1, NAT1, RBP2, MMP23B, CCL5, C4A, MYCL, SPEG, UGT1A8, POMC, HACD3, PIGP, NECAB1, LRRC8C, NLN, CDC50A, ATP10D, CTSA,
VARS2, QTMAN, AP1B1, INSL6, RAPGEF6, NAA50, MTPN, MRPL16, SHOC2, SLTM, WDR77, MTHFD2L, ABCA3, API5, SESTD1, ACKR5, PNRC2, PRX, PRMT3, VPS45, CDH23, CDK2AP1, BLOC1S6, CHIC2, LIAS,
GATAD1, SLC22A23, CREB3L2, SSR4, DOCK10, OTUB2, KLF1, NRM, ICMT, REC8, PPCS, IMPDH1, MGAT5, ATP6V0B, GREM2, GTF2A1, SPDEF, TMEM39A, SMURF1, ELK4, TNFAIP1, CCT4, MED14, NUDT5, OSBPL8,
DOP1B, SOX6, TLE2, FIGN, MIP, ATP5PB, HIVEP3, SHROOM3, HUS1, FGA, AMFR, PORCN, M6PR, GNB4, PXK, BYSL, UHMK1, PRG4, RAB3C, HBG1, LMNA
